Organism: Arabidopsis thaliana
Source: Gene Ontology annotations
Aspect: molecular function
Evidence codes: IDA direct assay; IEA electronic annotation

Genes annotated directly (1):
- AMI1 (amidase 1): enables, IDA PMID:12620340

Genes annotated directly: enables, IEA (9):
URE, LAF3, PYD2, AAH, HDA6, HD1, AT4G08790, AT1G55090, ALN

Further genes annotated to more specific terms (117):
AT5G32470, AT4G00600, AT3G05300, NIT1, CARA, AT1G74010, AT3G11180, AQI, AT2G38010, NIT4, AT3G07270, JRG21, AT5G47435, ASPGA1, AT3G48540, AT1G44180, PyrD, HDA08, RIBA3, AT4G29620, NIC3, UAH, AT5G46220, BETA-UP, OXP1,
emb2191, AT2G35040, NIT2, AT2G27340, TTL, HDA9, PDX2, hda10, LpxC2, EMB2820, ILR1, AT4G35220, ASPGB1, AT4G04880, AT4G34180, NLP1, AT-HF, EMB3127, AT4G17360, EMB1873, AT4G29580, AT3G25660, PYR4, SS3, AT4G29640,
PHS1, HDA18, AT4G29600, AT5G28050, AT1G44542, AT5G05600, FAAH, NIC2, AT3G20390, NIC1, LpxC3, LpxC1, ILL1, HDA15, RARE1, AT1G66860, AT5G61540, AT1G44820, AT4G29650, AT3G58130, GLX2-1, ILL2, HDA2, ILL6, AT1G07380,
AT4G17830, ARGAH2, AT4G29610, AT3G16990, AT4G37560, ILL5, UGLYAH, AT4G37550, GAT1_2.1, PNG1, AT4G29570, THFS, AT2G44420, ILL3, FAC1, LpxC4, AT2G38660, FHIT, AT4G29630, AT-IE, LpxC5, HDA7, PDF1A, AT1G01760, GCH,
PDF1B, TFL2, TADA, AT5G12040, ARGAH1, IAR3, AT2G38240, AT5G38200, AT4G34880, hda17, HDA05, AT5G58980, HDA14, AT2G41760, AT3G12290, CDA1, NIT3

GO term: hydrolase activity, acting on carbon-nitrogen (but not peptide) bonds
Catalysis of the hydrolysis of any carbon-nitrogen bond, C-N, with the exception of peptide bonds.
Identifier: GO:0016810
Parent terms: is a hydrolase activity
Child terms with annotated genes: IAA-amino acid conjugate hydrolase activity (6); hydrolase activity, acting on carbon-nitrogen (but not peptide) bonds, in linear amides (63); hydrolase activity, acting on carbon-nitrogen (but not peptide) bonds, in cyclic amides (6); hydrolase activity, acting on carbon-nitrogen (but not peptide) bonds, in linear amidines (6); hydrolase activity, acting on carbon-nitrogen (but not peptide) bonds, in cyclic amidines (32); hydrolase activity, acting on carbon-nitrogen (but not peptide) bonds, in nitriles (4); strictosidine synthase activity (2); deaminase activity (22); thiaminase activity (2); jasmonic acid hydrolase activity (4); jasmonyl-Ile conjugate hydrolase activity (1)
